Organism: Homo sapiens
Source: Harmonizome dataset CORUM Protein Complexes
Set type: protein complex
Association: protein-protein complex associations from curated complexes
Measurement: association by literature curation

Genes (7):
SIN3A, HDAC2, RBBP7, HDAC1, RBBP4, SAP18, SAP30

Gene list: SIN3 complex
A multiprotein complex that functions broadly in eukaryotic organisms as a transcriptional repressor of protein-coding genes, through the gene-specific deacetylation of histones. Amongst its subunits, the Sin3 complex contains Sin3-like proteins, and a number of core proteins that are shared with the NuRD complex (including histone deacetylases and histone binding proteins). The Sin3 complex does not directly bind DNA itself, but is targeted to specific genes through protein-protein interactions with DNA-binding proteins. (Gene Ontology, GO_0016580)
Link: http://mips.helmholtz-muenchen.de/genre/proj/corum/complexdetails.html?id=54
